CST11 (Homo sapiens): relations recorded in curated interaction databases

CST11 interacts with ADAM9 (BioGRID) [PMID 33961781]; ADAMTS7 (BioGRID) [PMID 33961781]; AGPAT1 (BioGRID) [PMID 33961781]; ART5 (BioGRID) [PMID 33961781]; ATRN (BioGRID) [PMID 33961781]; BMP1 (BioGRID) [PMID 33961781]; CCPG1 (BioGRID) [PMID 33961781]; CD151 (BioGRID) [PMID 33961781]; CNNM3 (BioGRID) [PMID 33961781]; CNTNAP3 (BioGRID) [PMID 33961781]; CNTNAP3B (BioGRID) [PMID 33961781]; DCBLD2 (BioGRID) [PMID 33961781]; DDX19B (BioGRID) [PMID 33961781]; DGCR2 (BioGRID) [PMID 33961781]; DHRS4 (BioGRID) [PMID 33961781]; DNAJB9 (BioGRID) [PMID 33961781]; ECE1 (BioGRID) [PMID 33961781]; FUT11 (BioGRID) [PMID 33961781]; GALNT12 (BioGRID) [PMID 33961781]; GANAB (BioGRID) [PMID 33961781]; GAS6 (BioGRID) [PMID 33961781]; HKDC1 (BioGRID) [PMID 33961781]; HLA-F (BioGRID) [PMID 33961781]; HSPA5 (BioGRID) [PMID 33961781]; ICAM1 (BioGRID) [PMID 33961781].
CST11 interacts with IDUA (BioGRID) [PMID 33961781]; IGF1R (BioGRID) [PMID 33961781]; ITGA7 (BioGRID) [PMID 33961781]; ITGB4 (BioGRID) [PMID 33961781]; LAMB2 (BioGRID) [PMID 33961781]; LAMB3 (BioGRID) [PMID 33961781]; LOXL2 (BioGRID) [PMID 33961781]; METRNL (BioGRID) [PMID 33961781]; MR1 (BioGRID) [PMID 33961781]; NECTIN2 (BioGRID) [PMID 33961781]; NEU1 (BioGRID) [PMID 33961781]; NLGN2 (BioGRID) [PMID 33961781]; OAF (BioGRID) [PMID 33961781]; OLFM2 (BioGRID) [PMID 33961781]; PBXIP1 (BioGRID) [PMID 33961781]; PDIA4 (BioGRID) [PMID 33961781]; PLAU (BioGRID) [PMID 33961781]; PLAUR (BioGRID) [PMID 33961781]; PLXNB2 (BioGRID) [PMID 33961781]; POTEE (BioGRID) [PMID 33961781]; PRF1 (BioGRID) [PMID 33961781]; PROS1 (BioGRID) [PMID 33961781]; RLIM (BioGRID) [PMID 33961781]; RNF123 (BioGRID) [PMID 29676528]; SCNN1A (BioGRID) [PMID 33961781].
CST11 interacts with SEMA4G (BioGRID) [PMID 33961781]; SLCO1A2 (BioGRID) [PMID 33961781]; SPINT1 (BioGRID) [PMID 33961781]; SQSTM1 (BioGRID) [PMID 33961781]; SS18 (BioGRID) [PMID 19081178]; SSX2 (BioGRID) [PMID 19081178]; SSX2B (BioGRID) [PMID 19081178]; STARD3 (BioGRID) [PMID 33961781]; SUMF1 (BioGRID) [PMID 33961781]; TCP11L1 (BioGRID) [PMID 33961781]; TCTN1 (BioGRID) [PMID 33961781]; TIMP1 (BioGRID) [PMID 33961781]; TMEM132A (BioGRID) [PMID 33961781]; TMEM67 (BioGRID) [PMID 33961781]; TNFRSF6B (BioGRID) [PMID 33961781]; TUBA1A (BioGRID) [PMID 33961781]; TUBA1C (BioGRID) [PMID 33961781]; TUBA4A (BioGRID) [PMID 33961781]; TUBB (BioGRID) [PMID 33961781]; TUBB3 (BioGRID) [PMID 33961781]; TUBB4A (BioGRID) [PMID 33961781]; TUBB8 (BioGRID) [PMID 33961781]; VWDE (BioGRID) [PMID 33961781]; WNT16 (BioGRID) [PMID 33961781]; ZBTB20 (BioGRID) [PMID 33961781].
CST11 interacts with ZNG1C (BioGRID) [PMID 33961781].